Phenotype: Prostatitis
Species: Homo sapiens
Database: Human Phenotype Ontology gene annotations
Description: The presence of inflammation of the prostate.
Identifier: HP:0000024
Synonyms: Inflammation of the prostate
Parent terms: is a Abnormal prostate morphology; is a Increased inflammatory response

Genes with this phenotype in their diseases (7):
- BTK (Bruton tyrosine kinase): Bruton-type agammaglobulinemia (OMIM:300755); isolated growth hormone deficiency type III (OMIM:307200)
- CTLA4 (cytotoxic T-lymphocyte associated protein 4): Granulomatosis with polyangiitis (ORPHA:900, occasional)
- HGD (homogentisate 1,2-dioxygenase): Alkaptonuria (ORPHA:56, frequent)
- HLA-DPA1 (major histocompatibility complex, class II, DP alpha 1): Granulomatosis with polyangiitis (ORPHA:900, occasional)
- HLA-DPB1 (major histocompatibility complex, class II, DP beta 1): Granulomatosis with polyangiitis (ORPHA:900, occasional)
- PRTN3 (proteinase 3): Granulomatosis with polyangiitis (ORPHA:900, occasional)
- PTPN22 (protein tyrosine phosphatase non-receptor type 22): Granulomatosis with polyangiitis (ORPHA:900, occasional)
